neuromyelitis optica
Rattus norvegicus, Alliance of Genome Resources disease annotations

A central nervous system disease characterized by inflammation of the optic nerve (optic neuritis) and inflammation of the spinal cord (myelitis).

Identifier: DOID:8869
Synonyms: Devic's disease; Devic's neuromyelitis optica; Devic's syndrome; Devic disease; Devic neuromyelitis optica; Devic neuromyelitis opticas
Parent terms: is a autoimmune disease of peripheral nervous system; is a transverse myelitis; is a optic neuritis
Evidence codes: IEA electronic annotation; IMP mutant phenotype

Associated genes (18):
- RT1-B (RT1 class II, locus B): implicated via orthology, IEA based on HLA-DQB1 (Hsa)
- Nefh (neurofilament heavy chain): marker via orthology, IEA based on NEFH (Hsa)
- Nefl (neurofilament light chain): marker via orthology, IEA based on NEFL (Hsa)
- S100b (S100 calcium binding protein B): marker via orthology, IEA based on S100B (Hsa)
- Mog (myelin oligodendrocyte glycoprotein): implicated via orthology, IEA based on MOG (Hsa)
- Chi3l1 (chitinase 3 like 1): marker via orthology, IEA based on CHI3L1 (Hsa)
- Aqp4 (aquaporin 4): implicated via orthology, IEA based on AQP4 (Hsa)
- Chi3l3 (chitinase 3-like 3): marker via orthology, IEA based on CHIA (Hsa)
- Il6 (interleukin 6): marker via orthology, IEA based on IL6 (Hsa)
- Cd59b (CD59b molecule): implicated, IMP PMID:28212662; IMP (Cd59b<em1Ask>) PMID:28212662
- RT1-Bb (RT1 class II, locus Bb): implicated via orthology, IEA based on HLA-DQB1 (Hsa)
- Il21 (interleukin 21): marker via orthology, IEA based on IL21 (Hsa)
- Chit1 (chitinase 1): marker via orthology, IEA based on CHIT1 (Hsa)
- RT1-Db2 (RT1 class II, locus Db2): implicated via orthology, IEA based on HLA-DRB1 (Hsa)
- Chia (chitinase, acidic): marker via orthology, IEA based on CHIA (Hsa)
- RT1-Db1 (RT1 class II, locus Db1): implicated via orthology, IEA based on HLA-DRB1 (Hsa)
- Chial1 (chitinase acidic-like 1): marker via orthology, IEA based on CHIA (Hsa)
- Mmp9 (matrix metallopeptidase 9): marker via orthology, IEA based on MMP9 (Hsa)
